Phospholipase D1 (PLD1)
Therapeutic Target Database, patented-recorded target

Gene: PLD1
Synonyms: Phosphatidylcholine-hydrolyzing phospholipase D1; PLD 1; HPLD1; Choline phosphatase 1
Class: Phosphoric diester hydrolase
EC number: EC 3.1.4.4
Function: May be involved in the regulation of perinuclear intravesicular membrane traffic. Implicated as a critical step in numerous cellular pathways, including signal transduction, membrane trafficking, and the regulation of mitosis.

Drugs by highest clinical status
Patented: US9127005, P2C (inhibitor); US9453017, 1 (inhibitor); US9127005, P2B (inhibitor); ML272 (inhibitor); US9127005, P0L (inhibitor); US9453017, 2 (inhibitor)
Investigative: 1-(pyridin-4-yl)piperazine (inhibitor); HALOPEMIDE (inhibitor); 1-(pyridin-2-yl)piperazine (inhibitor)
